Organism: Drosophila melanogaster
Source: Gene Ontology annotations
Aspect: biological process
Evidence codes: IBA biological aspect of ancestor

Genes annotated directly (1):
- Snx6 (Sorting nexin 6): involved in, IBA

GO term: phagosome-lysosome fusion involved in apoptotic cell clearance
The creation of a phagolysosome from a phagosome and a lysosome as a part of apoptotic cell clearance.
Identifier: GO:0090389
Parent terms: is a phagosome-lysosome fusion; part of phagolysosome assembly involved in apoptotic cell clearance
